Gene list: TG(20:3n6/20:2n6/20:4(5Z,8Z,11Z,14Z))
Species: Homo sapiens
Database: Harmonizome dataset HMDB Metabolites of Enzymes
Link: http://www.hmdb.ca/metabolites/HMDB53858
Set type: metabolite
Association: protein-metabolite associations by manual literature curation
Measurement: association by literature curation

Genes (34):
CEL DGAT2 LIPA MOGAT3 MOGAT2 LIPC APOA5 PNLIPRP2 PNLIP PNLIPRP1 LIPF APOE CPT2 CPT1A MOGAT1 APOA4 PNPLA3 LIPG MTTP P4HB CD36 CPT1B PNPLA4 APOA1 CES1
LIPE SLC27A1 LPL PLB1 MGLL APOC3 DGAT1 APOB CETP
